Structure: Meckel's cartilage-palatoquadrate cartilage joint
Species: Danio rerio
Database: Alliance of Genome Resources curated wild-type expression
Description: Joint between Meckel's cartilage and palatoquadrate cartilage.
Identifier: ZFA:0007117
Synonyms: jaw joint
Parent terms: is a joint
Aspect: zebrafish anatomy

Genes expressed here (2):
- col10a1a (collagen, type X, alpha 1a): (Larval:Days 21-29, RNA in situ) PMID:33462117
- nkx3-2 (NK3 homeobox 2): (Larval:Days 21-29, RNA in situ) PMID:33462117; (Hatching:Long-pec, RNA in situ) PMID:36377467
